Disease: Spermatogenic Failure, Nonobstructive, Y-Linked
Species: Homo sapiens
Database: DisGeNET, all sources
UMLS: C1839071
Class: Disease or Syndrome

Score 0.3 or more (16):
DAZ1, RBMY1A1, KDM5D, USP9Y, DDX3Y, PRY, XKRY, BPY2, VCY, CDY1, CDY2A, DAZ3, DAZ2, HSFY1, RPS4Y2, PRY2
